ELF3 (Homo sapiens): relations recorded in curated interaction databases

ELF3 interacts with AIMP1 (IntAct/BioGRID) [PMID 35140242]; AK6 (HPRD) [PMID 10821850]; AKAP9 (IntAct) [PMID 17353931]; APBA3 (IntAct) [PMID 26948053]; AR (BioGRID) [PMID 23435425]; ATIC (IntAct/BioGRID) [PMID 17353931]; BTRC (BioGRID) [PMID 17491012]; CALR (IntAct/BioGRID) [PMID 17353931]; CBR3 (BioGRID) [PMID 15075319]; CCL24 (IntAct) [PMID 33179750]; CCNA2 (BioGRID) [PMID 19483727]; CECR2 (BioGRID) [PMID 31753913]; CKS1B (BioGRID) [PMID 15772084]; CORO1C (IntAct/BioGRID) [PMID 35140242]; CREBBP (HPRD) [PMID 15075319]; DDX3X (BioGRID) [PMID 17353931]; DPF1 (IntAct/BioGRID) [PMID 35140242]; EBNA1BP2 (IntAct/BioGRID) [PMID 35140242]; EEF1D (IntAct/BioGRID) [PMID 17353931]; EGFR (HPRD) [PMID 1651322]; EHF (IntAct/BioGRID) [PMID 17353931]; EP300 (IntAct/BioGRID/HPRD) [PMID 15075319, 35140242]; EPS15 (HPRD) [PMID 10064583]; ETFA (IntAct) [PMID 17353931]; EWSR1 (IntAct) [PMID 17353931].
ELF3 interacts with FLOT2 (IntAct/BioGRID) [PMID 35140242]; FSCN1 (IntAct) [PMID 17353931]; GADD45GIP1 (BioGRID) [PMID 19801644]; GANAB (IntAct/BioGRID) [PMID 17353931]; GARS1 (IntAct) [PMID 17353931]; GNL3 (IntAct/BioGRID) [PMID 35140242]; GRPEL1 (IntAct/BioGRID) [PMID 35140242]; H2BC10 (IntAct) [PMID 17353931]; H2BC4 (IntAct) [PMID 17353931]; H2BC6 (IntAct) [PMID 17353931]; H2BC7 (IntAct) [PMID 17353931]; H2BC8 (IntAct) [PMID 17353931]; HNF1A (BIND) [PMID 14988562]; HNF4A (BIND) [PMID 14988562]; HNRNPUL1 (IntAct/BioGRID) [PMID 35140242]; IARS1 (IntAct/BioGRID) [PMID 35140242]; IL23A (IntAct) [PMID 33179750]; IL36A (IntAct) [PMID 33179750]; ISG15 (IntAct/BioGRID) [PMID 17353931]; JAK1 (BioGRID) [PMID 17353931]; JUN (HPRD) [PMID 1651323]; KCTD5 (IntAct) [PMID 17353931]; KRT31 (IntAct/BioGRID) [PMID 17353931]; KRT36 (IntAct) [PMID 17353931]; KRT37 (IntAct) [PMID 17353931].
ELF3 interacts with KRT82 (IntAct/BioGRID) [PMID 17353931]; KRTAP11-1 (IntAct) [PMID 17353931]; MED23 (BioGRID/HPRD) [PMID 12242338, 12708845, 15025473, 23464919]; MSN (IntAct) [PMID 17353931]; MYC (BioGRID/HPRD) [PMID 1651323]; MYO6 (IntAct/BioGRID) [PMID 35140242]; NFE2L2 (IntAct/BioGRID) [PMID 32911434]; NFKB1 (BioGRID/HPRD) [PMID 11036073, 23687337]; NLRC3 (IntAct) [PMID 17353931]; NOP2 (IntAct/BioGRID) [PMID 35140242]; NOTCH3 (IntAct) [PMID 26977885]; NUDC (IntAct) [PMID 17353931]; P4HB (IntAct/BioGRID) [PMID 17353931]; PAK1 (BioGRID) [PMID 17491012]; PBRM1 (IntAct/BioGRID) [PMID 35140242]; PLA2G4A (IntAct) [PMID 17353931]; PRKCI (IntAct) [PMID 26977885]; PRKCSH (IntAct) [PMID 17353931]; PSMD6 (IntAct) [PMID 17353931]; QARS1 (IntAct/BioGRID) [PMID 35140242]; RELA (IntAct/BioGRID) [PMID 23687337, 25926267]; RPL6 (BioGRID) [PMID 15075319]; RSL1D1 (IntAct/BioGRID) [PMID 35140242]; SKP2 (BioGRID) [PMID 15452136, 19686743]; SOX9 (BioGRID) [PMID 27310669].
ELF3 interacts with SPG7 (IntAct) [PMID 17353931]; TAF9 (BioGRID/HPRD) [PMID 10821850]; TARS1 (IntAct/BioGRID) [PMID 17353931]; TBP (BioGRID) [PMID 10391676]; TPM1 (IntAct/BioGRID) [PMID 35140242]; TRIM24 (IntAct/BioGRID) [PMID 35140242]; UBE2D1 (IntAct) [PMID 19549727]; UBE2D2 (IntAct) [PMID 19549727]; UBE2M (IntAct/BioGRID) [PMID 35140242]; VPS72 (IntAct/BioGRID) [PMID 35140242]; XRCC5 (BioGRID) [PMID 15075319]; XRCC6 (BioGRID) [PMID 15075319].